Gene list: PMC8901773-41598 2022 7986 MOESM6 ESM.xls-PIO Vs LPS-gene Symbol ENSEMBL Gene ID IRF6
Species: Homo sapiens
Database: Enrichr library Rummagene transcription factors
Study: PMC8901773
Set type: gene sets mined from supplementary tables of open-access papers
Resource: https://rummagene.com/

Genes (130):
CYBRD1, MYO1C, OCRL, GHDC, CNOT7, CCM2, CYP26B1, SRRM2, ASS1, PARVA, PTPN12, JMJD8, DNAJC16, ZFTRAF1, B2M, TUBB6, NQO1, MAEA, EMILIN1, RAB40A, SIX5, CINP, PDCD5, GREM1, DENND2C,
LIMK1, SATB1, VMP1, MRPL28, AKIRIN2, PRKAG1, CLTA, TATDN1, S100G, GJA1, CDS2, COX7A2P2, NPEPPS, BORCS5, MTFR1L, NAA50, PARP3, PPP1R3B, CHD3, PPP1R14D, RO60, TSHZ1, MAL, GPR35, FAM50A,
TMEM181, KLHL5, PTGS2, SLC25A29, ELOA, SLC20A1, BCL9, NOSIP, SNRNP70, DBNL, OSBPL10, SOD2, KIF5B, DCUN1D4, UGT8, FSTL1, RAB40B, RAB40AL, POLR2D, PSMD4, APMAP, NXT2, ADCK5, SAFB2, ACSF2,
CPD, LAPTM4B, SEC24B, ACBD5, FHL1, BUB3, MGAT1, PIK3R1, ATG3, CNOT8, TLE2, MCRIP2, HNRNPL, ALS2CL, PHAX, COX7A2, SLC9A8, EXOC2, MYO1F, BOK, ATP5PB, DAZAP1, YTHDF3, SPRED1, WSB1,
HIF1A, DECR2, MOV10, LRRC8D, TTLL10, PIGW, CDCA7L, MAPK8IP1, NARS1, ARHGAP22, AZI2, CNDP1, EIF3L, MGAT3, PHETA2, SNX6, PNPLA7, MSI1, MFSD1, SYT11, VEZF1, YDJC, RNF38, LYPLA2, DENND6B,
BSCL2, PRDX2, RYBP, DUSP5, GPATCH3
